GO term: endoplasmic reticulum-plasma membrane contact site
Species: Arabidopsis thaliana
Database: Gene Ontology annotations
Description: A contact site between the endoplasmic reticulum membrane and the plasma membrane, structured by bridging complexes.
Identifier: GO:0140268
Synonyms: endoplasmic reticulum-plasma membrane contact junction; EPCS; ER-plasma membrane contact site; ER-PM contact site
Parent terms: is a organelle membrane contact site
Aspect: cellular component
Evidence codes: IDA direct assay

Genes annotated directly (2):
- SYTA (synaptotagmin A): located in, IDA PMID:30126867
- SYTC (Calcium-dependent lipid-binding (CaLB domain) family protein): located in, IDA PMID:33944955
